Organism: Mus musculus
Source: Gene Ontology annotations
Aspect: biological process
Evidence codes: IBA biological aspect of ancestor; IEA electronic annotation; IMP mutant phenotype; ISO sequence orthology

Genes annotated directly (5):
- Xrn1 (5'-3' exoribonuclease 1): involved in, ISO
- Exosc9 (exosome component 9): involved in, IBA; IEA; ISO
- Exosc10 (exosome component 10): involved in, IEA; ISO
- Exosc4 (exosome component 4): involved in, IBA; IEA; ISO
- Dxo (decapping exoribonuclease): involved in, IMP PMID:23523372

Genes annotated directly: involved in, IBA (6):
Exosc5 Exosc6 Exosc7 Exosc8 Hnrnpm Myef2

Further genes annotated to more specific terms (5):
- Dis3 (DIS3 homolog, exosome endoribonuclease and 3'-5' exoribonuclease)
- Magoh (mago homolog, exon junction complex core component)
- Magohb (mago homolog B, exon junction complex core component)
- Swt1 (SWT1 RNA endoribonuclease homolog (S. cerevisiae))
- Zcchc7 (zinc finger, CCHC domain containing 7)

GO term: nuclear mRNA surveillance
A process that identifies and degrades defective or aberrant mRNAs within the nucleus.
Identifier: GO:0071028
Synonyms: nuclear aberrant mRNA catabolic process; nuclear mRNA quality control
Parent terms: is a nuclear-transcribed mRNA catabolic process; is a nuclear RNA surveillance
Child terms with annotated genes: nuclear mRNA surveillance of spliceosomal pre-mRNA splicing (2); nuclear mRNA surveillance of mRNA 3'-end processing (2); nuclear mRNA surveillance of mRNP export (1)
